# microtubule-based movement

Organism: Candida albicans SC5314
Source: Gene Ontology annotations
Aspect: biological process
Evidence codes: IBA biological aspect of ancestor; IEA electronic annotation

A microtubule-based process that results in the movement of organelles, other microtubules, or other cellular components. Examples include motor-driven movement along microtubules and movement driven by polymerization or depolymerization of microtubules.

Genes annotated directly (7):
- CAALFM_C102100WA (uncharacterized protein): acts upstream of or within, IEA
- DYN1 (dynein heavy chain): acts upstream of or within, IEA
- KAR3 (Kar3p): acts upstream of or within, IEA | involved in, IBA
- KIP1 (Kip1p): acts upstream of or within, IEA
- KIP2 (Kip2p): involved in, IBA
- KIP3 (tubulin-dependent ATPase): acts upstream of or within, IEA | involved in, IBA
- KIP4 (Kip4p): acts upstream of or within, IEA | involved in, IBA

Further genes annotated to more specific terms (19):
- CAALFM_C105120WA (amino acid transporter)
- CAALFM_C111250WA (microtubule-binding protein)
- CAALFM_C112660WA (coiled-coil domain-containing protein)
- CAALFM_C407080CA (uncharacterized protein)
- CAALFM_CR01070WA (uncharacterized protein)
- CAALFM_CR02680WA (kinetochore-associated Ndc80 complex subunit)
- CAALFM_CR07220CA (uncharacterized protein)
- CAALFM_CR10530WA (uncharacterized protein)
- CDC5 (polo kinase)
- DNM1 (dynamin-related GTPase)
- KAR9 (Kar9p)
- MYO1 (myosin 1)
- NIP100 (Nip100p)
- NUF2 (kinetochore-associated Ndc80 complex subunit)
- SPC97
- STU2
- TUB1 (alpha-tubulin)
- TUB2 (beta-1 tubulin)
- VPS34 (phosphatidylinositol 3-kinase)

Identifier: GO:0007018
Parent terms: is a microtubule-based process
Child terms with annotated genes: transport along microtubule (11); establishment of mitochondrion localization, microtubule-mediated (1); microtubule sliding (1); chromosome movement towards spindle pole (5); microtubule polymerization based movement (3); microtubule plus-end directed mitotic chromosome migration (1); spindle pole body-led chromosome movement during mitotic interphase (2)
